Organism: Caenorhabditis elegans
Source: WormEnrichr library Anatomic Associations WormBase 2018
Set type: genes associated with an anatomical structure

Genes (35):
aex-6, aha-1, cam-1, ceh-14, ceh-20, chdp-1, cysl-1, dop-5, egl-21, flp-10, goa-1, gpa-16, hid-1, hlh-14, inx-7, kin-19, mec-7, nlp-1, nlp-15, npr-4, ntr-1, pag-3, pdf-2, pkc-1, poml-1,
pxf-1, rhgf-2, ser-2, slt-1, srab-12, unc-36, unc-53, unc-69, unc-9, zig-3

Gene set: BDUR(WBbt:0003811)
